GO term: short-term memory
Species: Homo sapiens
Database: Gene Ontology annotations
Description: The memory process that deals with the storage, retrieval and modification of information received a short time (up to about 30 minutes) ago. This type of memory is typically dependent on direct, transient effects of second messenger activation.
Identifier: GO:0007614
Parent terms: is a memory
Aspect: biological process
Evidence codes: IEA electronic annotation; IMP mutant phenotype; ISS sequence or structural similarity

Genes annotated directly (5):
- CALB1 (calbindin 1): involved in, IMP PMID:22796338
- CHRNA7 (cholinergic receptor nicotinic alpha 7 subunit): involved in, ISS
- CUX2 (cut like homeobox 2): involved in, ISS; IEA
- NPAS4 (neuronal PAS domain protein 4): involved in, ISS; IEA
- SLC2A4 (solute carrier family 2 member 4): acts upstream of or within negative effect, ISS

Genes annotated directly: involved in, IEA (4):
- ADNP (activity dependent neuroprotector homeobox)
- LCN2 (lipocalin 2)
- MDK (midkine)
- SERPINF1 (serpin family F member 1)
